Pongo abelii: curated Gene Ontology annotations (part 9 of 20)
Source: UniProt-GOA
Evidence codes: IC inferred by curator; IDA direct assay; ISS sequence or structural similarity; NAS non-traceable author statement; ND no data

regulation of GTPase activity (biological process, GO:0043087)
- ITGB1BP1: involved in, ISS
- NGEF: involved in, ISS

regulation of JNK cascade (biological process, GO:0046328)
- RAP2A: involved in, ISS

regulation of MAP kinase activity (biological process, GO:0043405)
- TRIB2: involved in, ISS

regulation of MAPK cascade (biological process, GO:0043408)
- LBH: involved in, ISS

regulation of Notch signaling pathway (biological process, GO:0008593)
- DTX3 (E3 ubiquitin-protein ligase DTX3): involved in, ISS

regulation of RNA metabolic process (biological process, GO:0051252)
- ZBTB48: involved in, ISS

regulation of RNA splicing (biological process, GO:0043484)
- CELF1 (CUGBP Elav-like family member 1): involved in, ISS
- SRSF1: involved in, ISS
- ILDR1: involved in, ISS
- MBNL2 (Muscleblind-like protein 2): involved in, ISS
- ZNF326: involved in, ISS

regulation of Rho protein signal transduction (biological process, GO:0035023)
- PKP4: involved in, ISS

regulation of T cell mediated cytotoxicity (biological process, GO:0001914)
- RIPK3: involved in, ISS

regulation of TOR signaling (biological process, GO:0032006)
- GBA1: involved in, ISS
- FLCN: involved in, ISS

regulation of Wnt signaling pathway (biological process, GO:0030111)
- SNX3: involved in, ISS

regulation of actin cytoskeleton organization (biological process, GO:0032956)
- GPM6B: involved in, ISS
- SLC4A2: involved in, ISS
- DMTN: involved in, ISS

regulation of actin filament length (biological process, GO:0030832)
- EPS8: involved in, ISS

regulation of actin filament polymerization (biological process, GO:0030833)
- DKFZp469B2218: involved in, ISS
- ABITRAM: involved in, ISS

regulation of activated T cell proliferation (biological process, GO:0046006)
- RIPK3: involved in, ISS

regulation of activation-induced cell death of T cells (biological process, GO:0070235)
- RIPK3: involved in, ISS

regulation of adaptive immune response (biological process, GO:0002819)
- RIPK3: involved in, ISS

regulation of adipose tissue development (biological process, GO:1904177)
- PLAAT3: involved in, ISS

regulation of alternative mRNA splicing, via spliceosome (biological process, GO:0000381)
- RNPS1: involved in, ISS
- DDX5: involved in, ISS
- SAP18: involved in, ISS
- FMR1: involved in, ISS

regulation of amyloid-beta formation (biological process, GO:1902003)
- TMED10: involved in, ISS

regulation of androgen receptor signaling pathway (biological process, GO:0060765)
- DDX5: involved in, ISS

regulation of angiogenesis (biological process, GO:0045765)
- TSPAN12: involved in, ISS

regulation of apoptotic process (biological process, GO:0042981)
- DDX42: involved in, ISS
- RSL1D1 (Ribosomal L1 domain-containing protein 1): involved in, ISS

regulation of appetite (biological process, GO:0032098)
- PTER (N-acetyltaurine hydrolase): involved in, ISS

regulation of attachment of mitotic spindle microtubules to kinetochore (biological process, GO:1902423)
- CDK1: involved in, ISS

regulation of autophagosome size (biological process, GO:0016243)
- DNAJC16 (DnaJ homolog subfamily C member 16): involved in, ISS

regulation of autophagy (biological process, GO:0010506)
- KEAP1: involved in, ISS
- FBXL2: involved in, ISS
- RAB8A: involved in, ISS

regulation of bone resorption (biological process, GO:0045124)
- SLC4A2: involved in, ISS

regulation of calcium import into the mitochondrion (biological process, GO:0110097)
- PSEN2: involved in, ISS

regulation of calcium-mediated signaling (biological process, GO:0050848)
- RGN: involved in, ISS

regulation of canonical NF-kappaB signal transduction (biological process, GO:0043122)
- SQSTM1: involved in, ISS
- ZFAND6: involved in, ISS

regulation of canonical Wnt signaling pathway (biological process, GO:0060828)
- PSEN1: involved in, ISS

regulation of cardiac muscle cell action potential (biological process, GO:0098901)
- SLC4A3: involved in, ISS

regulation of cardiolipin metabolic process (biological process, GO:1900208)
- DNAJC19 (Mitochondrial import inner membrane translocase subunit TIM14): involved in, ISS
- PHB2: involved in, ISS

regulation of catalytic activity (biological process, GO:0050790)
- CAPN1: involved in, ISS

regulation of cell adhesion (biological process, GO:0030155)
- PPP1CB: involved in, ISS

regulation of cell adhesion mediated by integrin (biological process, GO:0033628)
- ITGB1BP1: involved in, ISS

regulation of cell cycle (biological process, GO:0051726)
- PUM1: involved in, ISS
- BMAL1: involved in, ISS
- WDR12: involved in, ISS
- SIRT2: involved in, ISS
- HSP90AB1: involved in, ISS
- PHACTR4: involved in, ISS

regulation of cell cycle G1/S phase transition (biological process, GO:1902806)
- MLF1: acts upstream of negative effect, ISS

regulation of cell cycle process (biological process, GO:0010564)
- DCUN1D3: involved in, ISS

regulation of cell growth (biological process, GO:0001558)
- DCUN1D5: involved in, ISS
- LAMTOR1: involved in, ISS

regulation of cell junction assembly (biological process, GO:1901888)
- RAP1B: involved in, ISS

regulation of cell migration (biological process, GO:0030334)
- RHOA: involved in, ISS

regulation of cell population proliferation (biological process, GO:0042127)
- TGFB2: involved in, ISS

regulation of cell shape (biological process, GO:0008360)
- FAM171A1 (Protein FAM171A1): involved in, ISS
- EPS8: involved in, ISS
- MKLN1: involved in, ISS
- ANXA1: involved in, ISS
- HPN: involved in, ISS
- DMTN: involved in, ISS

regulation of cell size (biological process, GO:0008361)
- LAMTOR4: involved in, ISS

regulation of cellular respiration (biological process, GO:0043457)
- PNPT1: involved in, ISS

regulation of cellular response to heat (biological process, GO:1900034)
- CHORDC1: involved in, ISS

regulation of cellular response to testosterone stimulus (biological process, GO:2000654)
- SLC39A9: involved in, ISS

regulation of cellular senescence (biological process, GO:2000772)
- BMAL1: involved in, ISS
- RSL1D1: involved in, ISS
- PNPT1: involved in, ISS

regulation of centriole replication (biological process, GO:0046599)
- PLK2: involved in, ISS
- SPICE1: involved in, ISS
- CEP76 (Centrosomal protein of 76 kDa): involved in, ISS

regulation of centrosome duplication (biological process, GO:0010824)
- CHORDC1: involved in, ISS

regulation of cholesterol efflux (biological process, GO:0010874)
- LAMTOR1: involved in, ISS

regulation of cholesterol import (biological process, GO:0060620)
- LAMTOR1: involved in, ISS

regulation of chromosome segregation (biological process, GO:0051983)
- BUB3 (Mitotic checkpoint protein BUB3): involved in, ISS
- PUM1: involved in, ISS

regulation of cilium assembly (biological process, GO:1902017)
- ARF4 (ADP-ribosylation factor 4): involved in, ISS
- CYLD: involved in, ISS
- RAB11A: involved in, ISS

regulation of cilium beat frequency (biological process, GO:0003356)
- CYB5D1 (Cytochrome b5 domain-containing protein 1): involved in, ISS

regulation of circadian rhythm (biological process, GO:0042752)
- TARDBP (TAR DNA-binding protein 43): involved in, ISS
- HDAC3: involved in, ISS
- NONO: involved in, ISS
- CSNK1D: involved in, ISS
- CCAR2: involved in, ISS
- BHLHE40: involved in, ISS
- PPP1CB: involved in, ISS
- PRKAA1: involved in, ISS
- CDK1: involved in, ISS
- PRKAA2: involved in, ISS
- CLOCK: involved in, ISS
- ID2: involved in, ISS
- DDB1: involved in, ISS

regulation of cold-induced thermogenesis (biological process, GO:0120161)
- SLC25A44: involved in, ISS

regulation of collagen catabolic process (biological process, GO:0010710)
- ITGB1: involved in, ISS

regulation of cytochrome-c oxidase activity (biological process, GO:1904959)
- PHB2: involved in, ISS

regulation of cytokinesis (biological process, GO:0032465)
- BECN1: involved in, ISS
- ATXN10 (Ataxin-10): involved in, ISS
- CCDC66: involved in, ISS

regulation of cytoplasmic translation (biological process, GO:2000765)
- DHX9: involved in, ISS

regulation of dendrite morphogenesis (biological process, GO:0048814)
- RAP2A: involved in, ISS

regulation of dendritic spine development (biological process, GO:0060998)
- FMR1: involved in, ISS

regulation of double-strand break repair via homologous recombination (biological process, GO:0010569)
- RTEL1 (Regulator of telomere elongation helicase 1): involved in, ISS
- ZNF365: involved in, ISS
- PPP4C (Serine/threonine-protein phosphatase 4 catalytic subunit): involved in, ISS
- PPP4R2 (Serine/threonine-protein phosphatase 4 regulatory subunit 2): involved in, ISS
- RPA2: involved in, ISS

regulation of double-strand break repair via nonhomologous end joining (biological process, GO:2001032)
- ACTR2: NOT involved in, ISS

regulation of embryonic cell shape (biological process, GO:0016476)
- SEPTIN7: involved in, ISS

regulation of embryonic development (biological process, GO:0045995)
- RAB14: involved in, ISS

regulation of endocannabinoid signaling pathway (biological process, GO:2000124)
- CAMK2A: involved in, ISS

regulation of endocytic recycling (biological process, GO:2001135)
- RAB11A: involved in, ISS

regulation of endothelial tube morphogenesis (biological process, GO:1901509)
- FGF1: involved in, ISS

regulation of engulfment of apoptotic cell (biological process, GO:1901074)
- ALOX15: involved in, ISS

regulation of epithelial to mesenchymal transition (biological process, GO:0010717)
- TGFBR1: involved in, ISS

regulation of erythrocyte differentiation (biological process, GO:0045646)
- HSPA9: involved in, ISS

regulation of establishment of cell polarity (biological process, GO:2000114)
- SHTN1: involved in, ISS
- RUFY3: involved in, ISS
- RAP1B: involved in, ISS

regulation of establishment of endothelial barrier (biological process, GO:1903140)
- ZDHHC21: involved in, ISS

regulation of excitatory synapse assembly (biological process, GO:1904889)
- CLSTN3: involved in, ISS

regulation of exocyst assembly (biological process, GO:0001928)
- RALB (Ras-related protein Ral-B): involved in, ISS

regulation of exocyst localization (biological process, GO:0060178)
- RALB: involved in, ISS

regulation of fat cell apoptotic process (biological process, GO:1904649)
- SPTLC1 (Serine palmitoyltransferase 1): involved in, ISS

regulation of fat cell differentiation (biological process, GO:0045598)
- RORC: involved in, ISS

regulation of fatty acid biosynthetic process (biological process, GO:0042304)
- NME1: involved in, ISS

regulation of ferroptosis (biological process, GO:0110075)
- SLC39A7: involved in, ISS

regulation of fibroblast proliferation (biological process, GO:0048145)
- NBN: involved in, ISS

regulation of filopodium assembly (biological process, GO:0051489)
- ABITRAM: involved in, ISS
- FMR1: involved in, ISS
- DMTN: involved in, ISS

regulation of focal adhesion assembly (biological process, GO:0051893)
- GPM6B: involved in, ISS

regulation of gene expression (biological process, GO:0010468)
- CDH1: involved in, ISS
- ID2: acts upstream of negative effect, ISS
- TGFBR1: involved in, ISS

regulation of germinal center formation (biological process, GO:0002634)
- MEF2C: involved in, ISS

regulation of glucose metabolic process (biological process, GO:0010906)
- RORC: involved in, ISS

regulation of hair cycle (biological process, GO:0042634)
- BMAL1: involved in, ISS
- CLOCK: involved in, ISS

regulation of hematopoietic stem cell differentiation (biological process, GO:1902036)
- KAT5: involved in, ISS

regulation of heterochromatin organization (biological process, GO:0120261)
- ASB7: involved in, ISS
- CDK1: involved in, ISS

regulation of hippo signaling (biological process, GO:0035330)
- NUAK2: involved in, ISS

regulation of hormone levels (biological process, GO:0010817)
- SLC39A14: acts upstream of, ISS

regulation of hormone secretion (biological process, GO:0046883)
- ANXA1: involved in, ISS

regulation of inflammatory response (biological process, GO:0050727)
- FBXL2: involved in, ISS
- USP18: involved in, ISS
- ALOX15: involved in, ISS
- ANXA1: involved in, ISS
- CYLD: involved in, ISS
- DKFZp468I1913: involved in, ISS PMID:9110977

regulation of insulin receptor signaling pathway (biological process, GO:0046626)
- SIK2: involved in, ISS
- RARRES2: involved in, ISS

regulation of insulin secretion (biological process, GO:0050796)
- BMAL1: involved in, ISS
- SLC25A22 (Mitochondrial glutamate carrier 1): involved in, ISS
- CLOCK: involved in, ISS
- EIPR1: involved in, ISS

regulation of integrin activation (biological process, GO:0033623)
- FBLIM1: involved in, ISS

regulation of integrin-mediated signaling pathway (biological process, GO:2001044)
- ITGB1BP1: involved in, ISS
- TIMP1: involved in, ISS

regulation of interleukin-1 production (biological process, GO:0032652)
- ANXA1: involved in, ISS

regulation of intracellular estrogen receptor signaling pathway (biological process, GO:0033146)
- UFM1: involved in, ISS
- UFSP2: involved in, ISS
- UBA5: involved in, ISS

regulation of intracellular pH (biological process, GO:0051453)
- CHP1: involved in, ISS

regulation of ketone biosynthetic process (biological process, GO:0010566)
- SIRT5: involved in, ISS

regulation of lamellipodium assembly (biological process, GO:0010591)
- DMTN: involved in, ISS

regulation of leukocyte adhesion to arterial endothelial cell (biological process, GO:1904997)
- ZDHHC21: involved in, ISS

regulation of leukocyte migration (biological process, GO:0002685)
- ANXA1: involved in, ISS

regulation of lipid biosynthetic process (biological process, GO:0046890)
- PCK1: involved in, ISS

regulation of lipid catabolic process (biological process, GO:0050994)
- RARRES2: involved in, ISS

regulation of lipid metabolic process (biological process, GO:0019216)
- ID2: involved in, ISS

regulation of lipid transport (biological process, GO:0032368)
- SURF4: involved in, ISS

regulation of lipopolysaccharide-mediated signaling pathway (biological process, GO:0031664)
- TRIM5: involved in, ISS

regulation of long-term synaptic potentiation (biological process, GO:1900271)
- NSG1: involved in, ISS

regulation of mRNA 3'-end processing (biological process, GO:0031440)
- CPEB1: involved in, ISS

regulation of mRNA processing (biological process, GO:0050684)
- PTCD2 (Pentatricopeptide repeat-containing protein 2, mitochondrial): involved in, ISS
- SRPK1: involved in, ISS
- DHX9: involved in, ISS

regulation of mRNA splicing, via spliceosome (biological process, GO:0048024)
- RBM39 (RNA-binding protein 39): involved in, ISS
- JMJD6: involved in, ISS

regulation of mRNA stability (biological process, GO:0043488)
- PUM1: involved in, ISS
- DCP2: involved in, ISS
- FMR1: involved in, ISS
- YTHDF3: involved in, ISS

regulation of macroautophagy (biological process, GO:0016241)
- PRKAA2: involved in, ISS

regulation of male germ cell proliferation (biological process, GO:2000254)
- RHBDD1: NOT involved in, ISS

regulation of mast cell degranulation (biological process, GO:0043304)
- FERRY3 (FERRY endosomal RAB5 effector complex subunit 3): involved in, ISS

regulation of megakaryocyte differentiation (biological process, GO:0045652)
- MEF2C: involved in, ISS

regulation of memory T cell differentiation (biological process, GO:0043380)
- DKFZp468I1913: involved in, ISS PMID:15240675

regulation of mitochondrial fusion (biological process, GO:0010635)
- MTCH2: involved in, ISS

regulation of mitochondrial membrane permeability (biological process, GO:0046902)
- SLC25A5: involved in, ISS

regulation of mitochondrial membrane potential (biological process, GO:0051881)
- RTL10: involved in, ISS PMID:23055042

regulation of mitochondrial translation (biological process, GO:0070129)
- MTG2 (Mitochondrial ribosome-associated GTPase 2): involved in, ISS

regulation of mitochondrion organization (biological process, GO:0010821)
- PISD: involved in, ISS
- SLC30A9: involved in, ISS
- MIEF2: involved in, ISS

regulation of mitotic cell cycle (biological process, GO:0007346)
- DYNLT3 (Dynein light chain Tctex-type 3): involved in, ISS
- THAP1: involved in, ISS

regulation of mitotic cell cycle phase transition (biological process, GO:1901990)
- ERCC3: involved in, ISS

regulation of mitotic cell cycle spindle assembly checkpoint (biological process, GO:0090266)
- PRP4K (Serine/threonine-protein kinase PRP4 homolog): involved in, ISS

regulation of mitotic nuclear division (biological process, GO:0007088)
- CUL7: involved in, ISS

regulation of mitotic spindle assembly (biological process, GO:1901673)
- HSPA1: involved in, ISS

regulation of mitotic spindle organization (biological process, GO:0060236)
- RAE1 (mRNA export factor): involved in, ISS
- GNAI1: involved in, ISS

regulation of monoatomic anion transport (biological process, GO:0044070)
- PDZK1: involved in, ISS

regulation of monoatomic ion transport (biological process, GO:0043269)
- CLDN10 (Claudin-10): involved in, ISS

regulation of multicellular organism growth (biological process, GO:0040014)
- MBD5: involved in, ISS

regulation of myelination (biological process, GO:0031641)
- SIRT2: involved in, ISS

regulation of myotube differentiation (biological process, GO:0010830)
- HDAC5 (Histone deacetylase 5): involved in, ISS

regulation of neural precursor cell proliferation (biological process, GO:2000177)
- ID2: acts upstream of negative effect, ISS

regulation of neurogenesis (biological process, GO:0050767)
- BMAL1: involved in, ISS

regulation of neuron apoptotic process (biological process, GO:0043523)
- FAIM2: involved in, ISS

regulation of neuron differentiation (biological process, GO:0045664)
- ID2: acts upstream of negative effect, ISS

regulation of neuron migration (biological process, GO:2001222)
- CUL5: involved in, ISS
- CTNNA2: involved in, ISS
- CAMK2A: involved in, ISS

regulation of neuron projection development (biological process, GO:0010975)
- NCS1 (Neuronal calcium sensor 1): involved in, ISS
- PSEN1: involved in, ISS
- CTNNA2: involved in, ISS

regulation of neuronal action potential (biological process, GO:0098908)
- FMR1: involved in, ISS

regulation of neurotransmitter secretion (biological process, GO:0046928)
- FMR1: involved in, ISS

regulation of neutrophil chemotaxis (biological process, GO:0090022)
- MPP1 (55 kDa erythrocyte membrane protein): involved in, ISS

regulation of odontoblast differentiation (biological process, GO:1901329)
- NFE2L1: involved in, ISS PMID:15308669

regulation of oligodendrocyte differentiation (biological process, GO:0048713)
- OPALIN (Opalin): involved in, ISS

regulation of osteoblast differentiation (biological process, GO:0045667)
- DDX5: involved in, ISS

regulation of oxidative phosphorylation (biological process, GO:0002082)
- AK4: involved in, ISS

regulation of oxygen metabolic process (biological process, GO:2000374)
- RNF34: involved in, ISS

regulation of peroxisome proliferator activated receptor signaling pathway (biological process, GO:0035358)
- ALOX15: involved in, ISS

regulation of phosphatase activity (biological process, GO:0010921)
- CDK5RAP3: involved in, ISS

regulation of phosphatidylinositol 3-kinase/protein kinase B signal transduction (biological process, GO:0051896)
- FBXL2: involved in, ISS

regulation of potassium ion transmembrane transport (biological process, GO:1901379)
- KCNS1: involved in, ISS

regulation of pro-B cell differentiation (biological process, GO:2000973)
- FLCN: involved in, ISS
- FNIP1: involved in, ISS

regulation of protein localization (biological process, GO:0032880)
- RAB14: involved in, ISS
- YWHAG: involved in, ISS

regulation of protein localization to centrosome (biological process, GO:1904779)
- RAB11A: involved in, ISS

regulation of protein localization to cilium (biological process, GO:1903564)
- CCDC66: involved in, ISS

regulation of protein neddylation (biological process, GO:2000434)
- DCUN1D3: involved in, ISS
- DCUN1D5: involved in, ISS

regulation of protein phosphorylation (biological process, GO:0001932)
- SESN2: involved in, ISS

regulation of protein stability (biological process, GO:0031647)
- TARDBP: involved in, ISS
- CMTM6: involved in, ISS
- HDAC3: involved in, ISS
- CCAR2: involved in, ISS
- USP4: involved in, ISS

regulation of protein transport (biological process, GO:0051223)
- DNAJA1: involved in, ISS

regulation of receptor internalization (biological process, GO:0002090)
- MKLN1: involved in, ISS

regulation of receptor recycling (biological process, GO:0001919)
- LAMTOR1: involved in, ISS

regulation of respiratory system process (biological process, GO:0044065)
- MTG2: involved in, ISS

regulation of resting membrane potential (biological process, GO:0060075)
- KCNK1: involved in, ISS

regulation of retinoic acid receptor signaling pathway (biological process, GO:0048385)
- SNW1: involved in, ISS
- AKR1C3: involved in, ISS

regulation of retrograde vesicle-mediated transport, Golgi to ER (biological process, GO:2000156)
- RAB33B: involved in, ISS

regulation of ribonuclease activity (biological process, GO:0060700)
- DKFZp459F079: involved in, ISS

regulation of ribosome biogenesis (biological process, GO:0090069)
- ZNF574: involved in, ISS

regulation of sensory perception of pain (biological process, GO:0051930)
- ACP3: involved in, ISS (part of detection of temperature stimulus involved in sensory perception of pain)

regulation of signal transduction (biological process, GO:0009966)
- CDC42SE2 (CDC42 small effector protein 2): involved in, ISS

regulation of skeletal muscle cell differentiation (biological process, GO:2001014)
- DDX5: involved in, ISS

regulation of sodium ion transmembrane transport (biological process, GO:1902305)
- NEDD4L: involved in, ISS

regulation of sodium ion transport (biological process, GO:0002028)
- ATP1A1 (Sodium/potassium-transporting ATPase subunit alpha-1): involved in, ISS

regulation of stem cell differentiation (biological process, GO:2000736)
- OCIAD1 (OCIA domain-containing protein 1): involved in, ISS

regulation of steroid metabolic process (biological process, GO:0019218)
- RORC: involved in, ISS

regulation of store-operated calcium entry (biological process, GO:2001256)
- SARAF (Store-operated calcium entry-associated regulatory factor): involved in, ISS

regulation of synapse structural plasticity (biological process, GO:0051823)
- CTNNA2: involved in, ISS

regulation of synaptic activity (biological process, GO:0060025)
- MEF2C: involved in, ISS

regulation of synaptic plasticity (biological process, GO:0048167)
- PLK2: involved in, ISS
- SLC38A1: involved in, ISS
- Q5RE30: involved in, ISS

regulation of synaptic transmission, GABAergic (biological process, GO:0032228)
- USP46: involved in, ISS
- SLC38A1: involved in, ISS

regulation of synaptic vesicle exocytosis (biological process, GO:2000300)
- PREPL: involved in, ISS

regulation of systemic arterial blood pressure by renin-angiotensin (biological process, GO:0003081)
- DKFZp469K101: involved in, ISS

regulation of testosterone biosynthetic process (biological process, GO:2000224)
- AKR1C3: involved in, ISS

regulation of thyroid-stimulating hormone secretion (biological process, GO:2000612)
- PAX8: involved in, ISS

regulation of transcription by RNA polymerase II (biological process, GO:0006357)
- DDX5: involved in, ISS
- NFE2L1: involved in, ISS PMID:20385086
- RFX2: involved in, ISS

regulation of transforming growth factor beta receptor signaling pathway (biological process, GO:0017015)
- PALS1: involved in, ISS

regulation of transforming growth factor beta2 production (biological process, GO:0032909)
- TGFB2: involved in, ISS

regulation of translational initiation (biological process, GO:0006446)
- BZW1 (eIF5-mimic protein 2): involved in, ISS
- EIF4G2 (Eukaryotic translation initiation factor 4 gamma 2): involved in, ISS

regulation of translational termination (biological process, GO:0006449)
- ETF1 (Eukaryotic peptide chain release factor subunit 1): involved in, ISS
- OGFOD1: involved in, ISS

regulation of trophoblast cell migration (biological process, GO:1901163)
- YTHDF3: involved in, ISS

regulation of tumor necrosis factor-mediated signaling pathway (biological process, GO:0010803)
- CYLD: involved in, ISS

regulation of type B pancreatic cell development (biological process, GO:2000074)
- BMAL1: involved in, ISS
- CLOCK: involved in, ISS

regulation of type I interferon production (biological process, GO:0032479)
- PBLD: involved in, ISS

regulation of type II interferon production (biological process, GO:0032649)
- RIPK3: involved in, ISS

regulation of vacuole organization (biological process, GO:0044088)
- MTM1: involved in, ISS

regulation of vascular associated smooth muscle contraction (biological process, GO:0003056)
- ZDHHC21: involved in, ISS

regulation of vascular endothelial cell proliferation (biological process, GO:1905562)
- SLC39A9: involved in, ISS

regulation of vitamin D receptor signaling pathway (biological process, GO:0070562)
- SNW1: involved in, ISS

regulatory ncRNA-mediated gene silencing (biological process, GO:0031047)
- PABPC1: involved in, ISS

removal of superoxide radicals (biological process, GO:0019430)
- NQO1: involved in, ISS

renal sodium ion absorption (biological process, GO:0070294)
- MAGED2 (Melanoma-associated antigen D2): involved in, ISS
- KLHL3: involved in, ISS

renal system process (biological process, GO:0003014)
- LGMN: involved in, ISS

renal tubular secretion (biological process, GO:0097254)
- SLC22A6: involved in, ISS

renal tubule morphogenesis (biological process, GO:0061333)
- MEF2C: involved in, ISS
- DKFZp459G172: involved in, ISS

renal water homeostasis (biological process, GO:0003091)
- DKFZp469M2229: involved in, ISS

renal water transport (biological process, GO:0003097)
- AQP1: involved in, ISS

replication fork processing (biological process, GO:0031297)
- CENPX (Centromere protein X): involved in, ISS
- RECQL (ATP-dependent DNA helicase Q1): involved in, ISS

replicative senescence (biological process, GO:0090399)
- PLA2R1: involved in, ISS
- MME: involved in, ISS

rescue of stalled cytosolic ribosome (biological process, GO:0072344)
- PELO: involved in, ISS

resolution of meiotic recombination intermediates (biological process, GO:0000712)
- CENPX: involved in, ISS

respiratory chain complex IV assembly (biological process, GO:0008535)
- COX18: involved in, ISS
- MT-CO3 (Cytochrome c oxidase subunit 3): involved in, ISS

respiratory electron transport chain (biological process, GO:0022904)
- PPARGC1A: involved in, ISS
- SDHA (Succinate dehydrogenase [ubiquinone] flavoprotein subunit, mitochondrial): involved in, ISS

response to UV (biological process, GO:0009411)
- CIRBP: involved in, ISS
- ERCC3: involved in, ISS
- CCAR2: involved in, ISS

response to UV-A (biological process, GO:0070141)
- CCND1: involved in, ISS

response to UV-C (biological process, GO:0010225)
- DCUN1D3: involved in, ISS

response to antibiotic (biological process, GO:0046677)
- DKFZp459N168 (Histidine kinase/HSP90-like ATPase domain-containing protein): involved in, ISS

response to axon injury (biological process, GO:0048678)
- MORN4 (MORN repeat-containing protein 4): involved in, ISS
- FLRT3: involved in, ISS

response to bile acid (biological process, GO:1903412)
- ALAS1 (5-aminolevulinate synthase, non-specific, mitochondrial): involved in, ISS

response to cAMP (biological process, GO:0051591)
- NDUFS4: involved in, ISS

response to calcium ion (biological process, GO:0051592)
- SLC25A12: involved in, ISS

response to cholesterol (biological process, GO:0070723)
- TGFB1: involved in, ISS

response to cold (biological process, GO:0009409)
- HSPD1 (60 kDa heat shock protein, mitochondrial): involved in, ISS
- DKFZp468B217 (Heat shock-related 70 kDa protein 2): involved in, ISS
- DKFZp459N168: involved in, ISS

response to copper ion (biological process, GO:0046688)
- LOXL2: involved in, ISS

response to dietary excess (biological process, GO:0002021)
- SGIP1: involved in, ISS

response to endoplasmic reticulum stress (biological process, GO:0034976)
- EIF2S1: involved in, ISS
- CREB3L2: involved in, ISS
- CFTR: involved in, ISS
- ALOX15: involved in, ISS
- CDK5RAP3: involved in, ISS
- UFM1: involved in, ISS
- UBA5: involved in, ISS
- DNAJB9: involved in, ISS
- PIK3R1: involved in, ISS

response to estradiol (biological process, GO:0032355)
- TGFB1: involved in, ISS

response to fatty acid (biological process, GO:0070542)
- ILDR1: involved in, ISS

response to gamma radiation (biological process, GO:0010332)
- PRKAA1: involved in, ISS
- DCUN1D3: involved in, ISS

response to glucose (biological process, GO:0009749)
- PFKL: involved in, ISS

response to growth hormone (biological process, GO:0060416)
- TRIM16: involved in, ISS

response to heat (biological process, GO:0009408)
- DKFZp468B217: involved in, ISS
- DKFZp459N168: involved in, ISS

response to hypoxia (biological process, GO:0001666)
- TGFB3: involved in, ISS
- ALAS2 (5-aminolevulinate synthase, erythroid-specific, mitochondrial): involved in, ISS
- LOXL2: involved in, ISS

response to interleukin-1 (biological process, GO:0070555)
- CHI3L1: involved in, ISS

response to interleukin-6 (biological process, GO:0070741)
- CHI3L1: involved in, ISS

response to ionizing radiation (biological process, GO:0010212)
- BRCC3: involved in, ISS
- RNF8: involved in, ISS
- BABAM2: involved in, ISS
- AEN: involved in, ISS
- INTS3: involved in, ISS
- BABAM1: involved in, ISS

response to mechanical stimulus (biological process, GO:0009612)
- CHI3L1: involved in, ISS

response to muscle activity (biological process, GO:0014850)
- PPARGC1A: involved in, ISS

response to oxidative stress (biological process, GO:0006979)
- ERCC3: involved in, ISS
- BANF1: involved in, ISS

response to progesterone (biological process, GO:0032570)
- TGFB2: involved in, ISS
- TGFB3: involved in, ISS
- TGFB1: involved in, ISS

response to radiation (biological process, GO:0009314)
- TXN: involved in, ISS

response to redox state (biological process, GO:0051775)
- BMAL1: involved in, ISS
- CLOCK: involved in, ISS

response to retinoic acid (biological process, GO:0032526)
- TRIM16: involved in, ISS

response to thyroid hormone (biological process, GO:0097066)
- HPN: involved in, ISS

response to toxic substance (biological process, GO:0009636)
- DKFZp469O1635: involved in, ISS
